Cell type: otic ganglion VIP neuron, peripheral nervous system
Species: Homo sapiens
Database: Human Reference Atlas ASCT+B tables
Located in: otic ganglion
Organ: peripheral nervous system
References: Uddman (1999) https://doi.org/10.1016/S0006-8993(99)01260-3; https://doi.org/10.1016/S0006-8993(99)01260-3

Protein markers (1):
VIP
